coenzyme A biosynthetic process (GO:0015937)
Danio rerio, FishEnrichr library GO Biological Process GeneRIF Predicted zscore

Set type: genes predicted for the term from their co-expression with genes already linked to it

Genes (38):
- atp6v0cb (ATPase H+ transporting V0 subunit cb)
- snap25a (synaptosome associated protein 25a)
- ndrg4 (NDRG family member 4)
- hsp90aa1.2 (heat shock protein 90 alpha family class A member 1, tandem duplicate 2)
- mef2cb (myocyte enhancer factor 2cb)
- slc4a1b (solute carrier family 4 member 1b (Diego blood group))
- diras1a (DIRAS family GTPase 1a)
- mmachc (metabolism of cobalamin associated C)
- clstn1 (calsyntenin 1)
- gbp4 (guanylate binding protein 4)
- pth4 (parathyroid hormone 4)
- fgf1a (fibroblast growth factor 1a)
- reep6 (receptor accessory protein 6)
- galr2b (galanin receptor 2b)
- per2 (period circadian clock 2)
- hsp70.3 (heat shock cognate 70-kd protein, tandem duplicate 3)
- bmp16 (bone morphogenetic protein 16)
- gabrb2a (gamma-aminobutyric acid type A receptor subunit beta2a)
- clcn2b (chloride voltage-gated channel 2b)
- msi2b (musashi RNA-binding protein 2b)
- elovl4a (ELOVL fatty acid elongase 4a)
- gcgrb (glucagon receptor b)
- elavl4 (ELAV like RNA binding protein 4)
- hsf4 (heat shock transcription factor 4)
- irf3 (interferon regulatory factor 3)
- c1qtnf4 (C1q and TNF related 4)
- atp6v1h (ATPase H+ transporting V1 subunit H)
- asic1a (acid sensing ion channel subunit 1a)
- kidins220b (kinase D interacting substrate 220b)
- kif1b (kinesin family member 1B)
- avpr1ab (arginine vasopressin receptor 1Ab)
- chrna6 (cholinergic receptor, nicotinic, alpha 6)
- abcc5 (ATP binding cassette subfamily C member 5)
- atp6v1b2b (ATPase H+ transporting V1 subunit B2b)
- lnx2a (ligand of numb-protein X 2a)
- sox17 (SRY-box transcription factor 17)
- mul2 (mitochondrial E3 ubiquitin protein ligase 2)
- arhgef7b (Rho guanine nucleotide exchange factor 7b)
